# flavin-dependent sulfhydryl oxidase activity

Organism: Xenopus tropicalis
Source: Gene Ontology annotations
Aspect: molecular function
Evidence codes: IBA biological aspect of ancestor; IEA electronic annotation

Catalysis of the reaction: [protein]-dithiol + O2 = [protein]-disulfide + H2O2 using FAD as a cofactor, leading to formation of disulfide bridges in proteins.

Genes annotated directly (4):
- ero1a (endoplasmic reticulum oxidoreductase alpha): enables, IEA
- gfer (growth factor, augmenter of liver regeneration): enables, IEA; IBA
- qsox1 (quiescin sulfhydryl oxidase 1): enables, IEA; IBA
- qsox2 (quiescin sulfhydryl oxidase 2): enables, IEA; IBA

Identifier: GO:0016971
Synonyms: flavin-linked sulfhydryl oxidase activity
Parent terms: is a protein-disulfide reductase activity; is a thiol oxidase activity
